# calcium activated phosphatidylserine scrambling

Organism: Gallus gallus
Source: Gene Ontology annotations
Aspect: biological process
Evidence codes: IBA biological aspect of ancestor

The movement of a population of phosphatidylserine molecules from one leaflet of the plasma membrane bilayer to the opposite leaflet as a result of a calcium stimulus.

Genes annotated directly (2):
- ANO6 (anoctamin 6): involved in, IBA
- ANO9 (anoctamin 9): involved in, IBA

Identifier: GO:0061589
Parent terms: is a calcium activated phospholipid scrambling
